Mitochondrial Myopathies
Homo sapiens, Harmonizome dataset CTD Gene-Disease Associations

Link: http://ctdbase.org/detail.go?type=disease&acc=MESH:D017240
Set type: disease
Association: gene-disease associations by manual literature curation
Measurement: association by literature curation

Genes (15):
- VDAC1 (voltage dependent anion channel 1)
- IL6 (interleukin 6)
- IL1A (interleukin 1 alpha)
- IL1B (interleukin 1 beta)
- TNF (tumor necrosis factor)
- MT-CO1 (mitochondrially encoded cytochrome c oxidase I)
- TNFSF10 (TNF superfamily member 10)
- ABCB1 (ATP binding cassette subfamily B member 1)
- LEP (leptin)
- CDKN1B (cyclin dependent kinase inhibitor 1B)
- JUN (Jun proto-oncogene, AP-1 transcription factor subunit)
- BCL2 (BCL2 apoptosis regulator)
- PTGS2 (prostaglandin-endoperoxide synthase 2)
- CDKN2A (cyclin dependent kinase inhibitor 2A)
- CDKN1A (cyclin dependent kinase inhibitor 1A)
